Patatin/Phospholipase A2-related
Homo sapiens, Harmonizome dataset InterPro Predicted Protein Domain Annotations

Link: https://www.ebi.ac.uk/interpro/entry/IPR002641
Set type: protein domain
Association: protein-protein domain associations by sequence similarity to domain signatures
Measurement: association by computational motif search

Genes (9):
- PNPLA1 (patatin like domain 1, omega-hydroxyceramide transacylase)
- PNPLA3 (patatin like domain 3, 1-acylglycerol-3-phosphate O-acyltransferase)
- PNPLA5 (patatin like domain 5, triacylglycerol lipase)
- PNPLA6 (patatin like domain 6, lysophospholipase)
- PLA2G6 (phospholipase A2 group VI)
- PNPLA4 (patatin like domain 4, phospholipase and triacylglycerol lipase)
- PNPLA2 (patatin like domain 2, triacylglycerol lipase)
- PNPLA7 (patatin like domain 7, lysophospholipase)
- PNPLA8 (patatin like domain 8, phospholipase A2)
